XRN2 (Homo sapiens): relations recorded in curated interaction databases

XRN2 interacts with AATF (BioGRID) [PMID 31363146]; ABCF1 (DIP) [PMID 26751641]; ACE2 (BioGRID) [PMID 36057605]; ADAR (BioGRID) [PMID 32433965]; ADARB1 (BioGRID) [PMID 32433965]; AGR2 (BioGRID) [PMID 30575818]; AHCY (IntAct) [PMID 28877994]; AICDA (BioGRID) [PMID 23277564]; ALDH1B1 (BioGRID) [PMID 15231747]; ANLN (BioGRID) [PMID 31586073]; AP2A1 (DIP) [PMID 26751641]; APEX1 (BioGRID) [PMID 34079125]; API5 (BioGRID) [PMID 26344197]; APP (IntAct) [PMID 31413325, 35914814]; AQR (BioGRID) [PMID 29395067]; AR (BioGRID) [PMID 32814769, 35785414]; ARHGAP36 (IntAct/BioGRID) [PMID 32203420]; ARHGAP39 (BioGRID) [PMID 32203420]; ARHGEF10L (BioGRID) [PMID 32203420]; ARHGEF26 (BioGRID) [PMID 32203420]; ARHGEF39 (BioGRID) [PMID 32203420]; ARHGEF6 (BioGRID) [PMID 32203420]; ARIH2 (BioGRID) [PMID 31253590]; ASF1A (BioGRID) [PMID 34079125]; ATF1 (BioGRID) [PMID 29884807].
XRN2 interacts with ATG16L1 (BioGRID) [PMID 30196744]; ATRN (BioGRID) [PMID 15231747]; AURKB (BioGRID) [PMID 31586073]; BIRC3 (BioGRID) [PMID 30948266]; BMI1 (BioGRID) [PMID 24457600]; BRCA1 (BioGRID) [PMID 26831064, 34112789]; BRD4 (BioGRID) [PMID 31239290, 32416067]; BRD7 (BioGRID) [PMID 30940648]; BTF3 (BioGRID) [PMID 33644029]; C19orf53 (DIP) [PMID 26751641]; CAND1 (IntAct/BioGRID) [PMID 21145461]; CASP7 (BioGRID) [PMID 35831314]; CCAR2 (BioGRID) [PMID 29395067]; CCL3 (BioGRID) [PMID 33961781]; CCNF (BioGRID) [PMID 33729478, 36114006]; CDC5L (IntAct/BioGRID) [PMID 20467437]; CDK9 (BioGRID) [PMID 26209609]; CDKN2AIP (IntAct/BioGRID) [PMID 24778252, 26496610, 29395067, 33961781, 34591612]; CDKN2AIPNL (IntAct/DIP/BioGRID) [PMID 24778252, 26496610, 26779609, 29395067, 33961781, 34591612]; CEBPZ (BioGRID) [PMID 29395067]; CELF1 (BioGRID) [PMID 29395067]; CFAP58 (BioGRID) [PMID 26344197]; CFTR (IntAct) [PMID 36012204]; CHD1 (DIP) [PMID 26751641]; CHD3 (BioGRID) [PMID 28977666].
XRN2 interacts with CHD4 (BioGRID) [PMID 28977666]; CIC (BioGRID) [PMID 29844126]; CIT (BioGRID) [PMID 31586073]; CLP1 (BioGRID) [PMID 29395067]; COMT (BIND/IntAct/BioGRID) [PMID 15231747]; COPB2 (DIP) [PMID 26751641]; COPS5 (IntAct/BioGRID) [PMID 21145461]; CPEB1 (IntAct/BioGRID) [PMID 35140242]; CPLANE1 (IntAct/BioGRID) [PMID 30021884]; CPSF6 (BioGRID) [PMID 29395067]; CRY2 (IntAct/BioGRID) [PMID 25756610, 32296183]; CSNK2A1 (IntAct/BioGRID) [PMID 22113938]; CTSC (BioGRID) [PMID 15231747]; CTTN (IntAct) [PMID 28877994]; CUL1 (IntAct/BioGRID) [PMID 21145461]; CUL3 (IntAct/BioGRID) [PMID 21145461, 35563538]; CUL4B (IntAct/BioGRID) [PMID 21145461]; CUL7 (BioGRID) [PMID 24711643]; DAP3 (BioGRID) [PMID 29395067]; DCAF7 (IntAct/BioGRID) [PMID 27173435]; DDRGK1 (BioGRID) [PMID 32807901]; DDX21 (IntAct/DIP) [PMID 25470060]; DDX23 (BioGRID) [PMID 34079125]; DDX24 (DIP) [PMID 26751641]; DENND5A (BioGRID) [PMID 22939629].
XRN2 interacts with DHX15 (BioGRID) [PMID 29395067]; DHX40 (BioGRID) [PMID 34079125]; DHX58 (IntAct/BioGRID) [PMID 21903422]; DHX8 (BioGRID) [PMID 24778252, 34079125]; DHX9 (DIP) [PMID 26751641]; DISC1 (IntAct/BioGRID) [PMID 17043677, 29961565, 31413325]; DOT1L (BioGRID) [PMID 35850772]; DPF2 (BioGRID) [PMID 28533407]; DSCAM (IntAct) [PMID 35914814]; DSCR9 (IntAct) [PMID 35914814]; DXO (BIND/IntAct/BioGRID) [PMID 15231747]; DYNLT1 (BioGRID) [PMID 30217970]; ECT2 (BioGRID) [PMID 31586073]; EEF1A1 (BIND/BioGRID) [PMID 15231747]; EGFR (IntAct/BioGRID) [PMID 24189400, 24780295]; EIF2AK2 (IntAct/BioGRID) [PMID 21903422, 29395067]; EIF3L (BIND/IntAct/BioGRID) [PMID 15231747]; EIF5A (BIND/IntAct/BioGRID) [PMID 15231747]; EIF6 (BIND/IntAct/BioGRID) [PMID 15231747]; ELAVL1 (BioGRID) [PMID 29395067]; ENO1 (BioGRID) [PMID 22658674]; EP300 (BioGRID) [PMID 33742100]; ERG (BioGRID) [PMID 24591637]; ESR1 (BioGRID) [PMID 33731348]; EXOSC10 (BIND/IntAct/BioGRID) [PMID 15231747, 35831314].
XRN2 interacts with EXOSC2 (BioGRID) [PMID 35831314]; EXOSC4 (BioGRID) [PMID 35831314]; EXOSC8 (BIND/IntAct/BioGRID) [PMID 15231747]; EZH2 (BioGRID) [PMID 27634302]; FMR1 (IntAct) [PMID 32525608]; FOXA1 (BioGRID) [PMID 27926873, 30572598]; FUS (IntAct/BioGRID) [PMID 27460707, 29884807]; FZR1 (BioGRID) [PMID 33306668]; GABARAP (IntAct) [PMID 20562859]; GABARAPL1 (IntAct) [PMID 20562859]; GABARAPL2 (IntAct) [PMID 20562859]; GLDC (BioGRID) [PMID 34244482]; GRWD1 (BioGRID) [PMID 29991511]; H4C1 (BioGRID) [PMID 30804502]; H4C11 (BioGRID) [PMID 30804502]; H4C12 (BioGRID) [PMID 30804502]; H4C13 (BioGRID) [PMID 30804502]; H4C14 (BioGRID) [PMID 30804502]; H4C15 (BioGRID) [PMID 30804502]; H4C16 (BioGRID) [PMID 30804502]; H4C2 (BioGRID) [PMID 30804502]; H4C3 (BioGRID) [PMID 30804502]; H4C4 (BioGRID) [PMID 30804502]; H4C5 (BioGRID) [PMID 30804502]; H4C6 (BioGRID) [PMID 30804502].
XRN2 interacts with H4C8 (BioGRID) [PMID 30804502]; H4C9 (BioGRID) [PMID 30804502]; HDAC6 (BioGRID) [PMID 35676659]; HEXA (BioGRID) [PMID 35831314]; HEXIM1 (BioGRID) [PMID 29845934]; HNF4A (BIND) [PMID 14988562]; HNRNPA1 (IntAct/BioGRID) [PMID 22446626, 34079125]; HNRNPA2B1 (BioGRID) [PMID 29395067]; HNRNPA3 (BioGRID) [PMID 29395067]; HNRNPAB (BioGRID) [PMID 29395067]; HNRNPC (BioGRID) [PMID 29395067]; HNRNPH1 (BioGRID) [PMID 35271311]; HNRNPK (BioGRID) [PMID 29395067]; HNRNPL (BioGRID) [PMID 29395067]; HNRNPR (BioGRID) [PMID 29395067]; HNRNPU (IntAct/BioGRID) [PMID 26496610]; HNRNPUL1 (BioGRID) [PMID 29395067]; HSF1 (BioGRID) [PMID 36339263]; HSPA8 (BioGRID) [PMID 32687490]; IFI16 (BioGRID) [PMID 31665637]; ILF2 (BioGRID) [PMID 29395067]; ILF3 (BioGRID) [PMID 29395067]; INS (BioGRID) [PMID 32457219]; ITFG1 (BioGRID) [PMID 25437307]; IWS1 (IntAct/BioGRID) [PMID 30021884].
XRN2 interacts with JUN (IntAct) [PMID 25609649]; KDF1 (BioGRID) [PMID 32239614]; KDM1A (IntAct/DIP) [PMID 26751641]; KIF14 (BioGRID) [PMID 31586073]; KIF20A (BioGRID) [PMID 31586073]; KIF23 (BioGRID) [PMID 31586073]; KIF2A (DIP) [PMID 26751641]; KLF15 (IntAct/BioGRID) [PMID 35140242]; KLF16 (IntAct/BioGRID) [PMID 35140242]; KLF5 (IntAct/BioGRID) [PMID 35140242]; KLF8 (IntAct/BioGRID) [PMID 35140242]; KPNA1 (IntAct/BioGRID) [PMID 24778252, 33961781, 34591612]; KPNA6 (IntAct/BioGRID) [PMID 24778252, 34591612]; KRT18 (BioGRID) [PMID 35831314]; LARP7 (BioGRID) [PMID 26725010, 29845934]; LAS1L (BioGRID) [PMID 29395067]; LCN2 (IntAct/BioGRID) [PMID 32296183]; LGALS3BP (BioGRID) [PMID 23443559]; LIN28A (IntAct/BioGRID) [PMID 24778252, 34816099]; LSM3 (BIND/IntAct/BioGRID) [PMID 15231747]; MAFB (BioGRID) [PMID 31822558]; MAGED2 (BioGRID) [PMID 23443559]; MALAT1 (BioGRID) [PMID 28973437]; MAP1LC3A (IntAct) [PMID 20562859]; MAST1 (IntAct/BioGRID) [PMID 32707033].
XRN2 interacts with MBD5 (BioGRID) [PMID 36180891]; MBD6 (BioGRID) [PMID 36180891]; MCFD2 (BioGRID) [PMID 26344197]; MCM2 (BioGRID) [PMID 25963833]; MCM7 (IntAct) [PMID 23764002]; MEN1 (BioGRID) [PMID 35850772]; MEPCE (BioGRID) [PMID 29845934]; METTL3 (IntAct/BioGRID) [PMID 29507755]; MKI67 (IntAct/BioGRID) [PMID 26949251]; MKRN2 (BioGRID) [PMID 35831314]; MNDA (IntAct/BioGRID) [PMID 25665578]; MOCS3 (BIND/IntAct/BioGRID) [PMID 15231747]; MOV10 (BioGRID) [PMID 22658674, 29395067]; MRPL1 (BioGRID) [PMID 29395067]; MRPL15 (BioGRID) [PMID 29395067]; MRPL22 (BioGRID) [PMID 29395067]; MRPL38 (BioGRID) [PMID 29395067]; MRPL39 (BioGRID) [PMID 29395067]; MRPL4 (BioGRID) [PMID 15231747, 29395067]; MRPL47 (BioGRID) [PMID 29395067]; MRPL50 (BioGRID) [PMID 29395067]; MRPS10 (BioGRID) [PMID 15231747, 29395067]; MRPS14 (BioGRID) [PMID 29395067]; MRPS18B (BioGRID) [PMID 29395067]; MRPS22 (BioGRID) [PMID 29395067].
XRN2 interacts with MRPS23 (BioGRID) [PMID 29395067]; MRPS24 (BioGRID) [PMID 29395067]; MRPS26 (BioGRID) [PMID 29395067]; MRPS27 (BioGRID) [PMID 29395067]; MRPS31 (BioGRID) [PMID 29395067]; MRPS34 (BioGRID) [PMID 29395067]; MRPS35 (BioGRID) [PMID 29395067]; MRPS7 (BioGRID) [PMID 29395067]; MRPS9 (BioGRID) [PMID 29395067]; MTHFD1 (DIP) [PMID 26751641]; MYC (BioGRID) [PMID 29467282, 30415952, 35013218, 36424410]; MYCN (BioGRID) [PMID 35013218]; NAGK (BioGRID) [PMID 35831314]; NAPA (IntAct) [PMID 28877994]; NAPG (IntAct) [PMID 28877994]; NCBP2 (IntAct) [PMID 32960270]; NFX1 (BioGRID) [PMID 31059266]; NGEF (BioGRID) [PMID 32203420]; NIFK (BioGRID) [PMID 34079125]; NIPSNAP2 (DIP) [PMID 26751641]; NKRF (IntAct/BioGRID) [PMID 24778252, 29395067, 34591612]; NOC4L (BioGRID) [PMID 29395067]; NOL11 (BioGRID) [PMID 29395067]; NOL9 (BioGRID) [PMID 29395067]; NOP56 (BioGRID) [PMID 34079125].
XRN2 interacts with NR2C2 (BioGRID) [PMID 30463901]; NTRK1 (BioGRID) [PMID 25921289]; NUP43 (BioGRID) [PMID 37689310]; NUPR1 (BioGRID) [PMID 32780723]; NXF1 (BioGRID) [PMID 22658674, 29395067]; OBSL1 (BioGRID) [PMID 24711643]; OGT (BioGRID) [PMID 32994395]; PAGE4 (BioGRID) [PMID 32698014]; PAN2 (BioGRID) [PMID 23398456]; PARN (BioGRID) [PMID 35831314]; PCF11 (BioGRID) [PMID 29395067]; PCID2 (BioGRID) [PMID 29395067]; PDCD11 (BioGRID) [PMID 29395067]; PHGDH (IntAct) [PMID 28877994]; PLCB4 (DIP) [PMID 26751641]; PLEKHA4 (BioGRID) [PMID 31091453]; PLEKHA7 (IntAct) [PMID 28877994]; PLEKHF2 (IntAct/BioGRID) [PMID 32296183]; POLR1E (BioGRID) [PMID 34079125]; POLR1G (BioGRID) [PMID 34079125]; POLR2A (IntAct/DIP/BioGRID) [PMID 24778252, 26700805]; POLR2B (BioGRID) [PMID 24778252]; POT1 (BioGRID) [PMID 34112789]; PPHLN1 (BioGRID) [PMID 29395067]; PRAME (BioGRID) [PMID 15231747].
XRN2 interacts with PRDX1 (DIP) [PMID 26751641]; PRKN (BioGRID) [PMID 35256949, 35509820]; PRMT1 (BioGRID) [PMID 34728620]; PRMT5 (DIP) [PMID 26700805]; PSKH1 (IntAct/BioGRID) [PMID 32707033]; PSMA3 (BIND/IntAct/BioGRID) [PMID 15231747]; PSPC1 (BioGRID) [PMID 29395067]; PTBP3 (BioGRID) [PMID 29395067]; PTCD3 (BioGRID) [PMID 29395067]; PUS1 (BioGRID) [PMID 35831314]; PYHIN1 (BioGRID) [PMID 28077445]; RALY (BioGRID) [PMID 29395067]; RAP1GDS1 (BioGRID) [PMID 35831314]; RAVER1 (BioGRID) [PMID 29395067]; RBM12 (BioGRID) [PMID 29395067]; RBM20 (BioGRID) [PMID 29395067]; RBM33 (BioGRID) [PMID 29395067]; RBM39 (BioGRID) [PMID 28302793]; RBM6 (BioGRID) [PMID 29395067]; RBMX (BioGRID) [PMID 29395067]; RC3H2 (BioGRID) [PMID 30209976]; RCHY1 (BioGRID) [PMID 34091597]; RECQL4 (BioGRID) [PMID 29229926]; RNF113A (BioGRID) [PMID 35819319]; RNF31 (BioGRID) [PMID 27545878].
XRN2 interacts with RPA1 (BioGRID) [PMID 24332808]; RPA2 (BioGRID) [PMID 24332808]; RPA3 (BioGRID) [PMID 24332808]; RPL31 (BioGRID) [PMID 34079125]; RPN1 (IntAct) [PMID 28877994]; RPN2 (BioGRID) [PMID 36168628]; RPRD1B (IntAct/BioGRID) [PMID 28877994, 35831314]; RPS24 (BioGRID) [PMID 34079125]; RPSA (IntAct) [PMID 28877994]; RRBP1 (IntAct) [PMID 28877994]; RRP1B (IntAct) [PMID 20926688]; RRS1 (BioGRID) [PMID 29395067]; RSPRY1 (IntAct) [PMID 28877994]; RUNX1 (BioGRID) [PMID 28533407]; SAFB (IntAct) [PMID 28877994]; SCFD1 (BIND) [PMID 15231747]; SDC4 (IntAct) [PMID 28877994]; SEC13 (IntAct) [PMID 28877994]; SEC23A (IntAct) [PMID 28877994]; SEC23B (IntAct) [PMID 28877994]; SEC24C (IntAct) [PMID 28877994]; SEH1L (IntAct) [PMID 28877994]; SEMA7A (IntAct) [PMID 28877994]; SEPHS1 (IntAct) [PMID 28877994]; SEPTIN2 (IntAct) [PMID 28877994].
XRN2 interacts with SEPTIN7 (IntAct) [PMID 28877994]; SERPINH1 (IntAct) [PMID 28877994]; SET (IntAct) [PMID 28877994]; SETD1A (IntAct) [PMID 28877994]; SETX (DIP) [PMID 26700805]; SF1 (IntAct) [PMID 28877994]; SFPQ (IntAct/DIP) [PMID 26751641, 28877994]; SGF29 (IntAct) [PMID 28877994]; SGTA (IntAct) [PMID 28877994]; SH3GL1 (IntAct) [PMID 28877994]; SH3KBP1 (IntAct) [PMID 28877994]; SHKBP1 (IntAct) [PMID 28877994]; SHMT2 (BioGRID) [PMID 22658674]; SIPA1L3 (IntAct) [PMID 28877994]; SIRT6 (BioGRID) [PMID 34244565]; SIRT7 (BioGRID) [PMID 22586326]; SLBP (IntAct) [PMID 28877994]; SMC2 (DIP) [PMID 26751641]; SMG7 (BioGRID) [PMID 29395067]; SMN1 (IntAct/DIP/BioGRID) [PMID 26700805, 28877994]; SMN2 (IntAct/DIP/BioGRID) [PMID 26700805, 28877994]; SMTN (IntAct) [PMID 28877994]; SNCA (BioGRID) [PMID 36634849]; SNIP1 (BioGRID) [PMID 30404004]; SNRNP40 (BioGRID) [PMID 37689310].
XRN2 interacts with SNRNP70 (IntAct/BioGRID) [PMID 28877994, 29802200]; SNW1 (IntAct/BioGRID) [PMID 20467437, 28877994]; SNX9 (IntAct) [PMID 28877994]; SORBS1 (IntAct) [PMID 28877994]; SORBS2 (IntAct) [PMID 28877994]; SOX5 (IntAct/BioGRID) [PMID 35140242]; SOX6 (IntAct/BioGRID) [PMID 35140242]; SP7 (IntAct/BioGRID) [PMID 35140242]; SPC24 (BioGRID) [PMID 35831314]; SPINT1 (IntAct) [PMID 28877994]; SPTAN1 (IntAct) [PMID 28877994]; SPTBN1 (IntAct) [PMID 28877994]; SQSTM1 (IntAct) [PMID 28877994]; SRC (IntAct) [PMID 28877994]; SRPK1 (IntAct/BioGRID) [PMID 32707033]; SRPK2 (IntAct/BioGRID) [PMID 32707033]; SRPK3 (IntAct/BioGRID) [PMID 32707033]; SRRM2 (IntAct) [PMID 28877994]; SRRT (IntAct) [PMID 28877994]; SRSF1 (BioGRID) [PMID 29395067]; SRSF3 (DIP) [PMID 26751641]; SRSF9 (BioGRID) [PMID 29395067]; SSBP3 (IntAct/BioGRID) [PMID 30833792]; SSR1 (IntAct) [PMID 28877994]; STIP1 (BioGRID) [PMID 33239621].
XRN2 interacts with STOML2 (IntAct) [PMID 28877994]; STON2 (IntAct) [PMID 28877994]; STRBP (BioGRID) [PMID 29395067]; SYDE1 (BioGRID) [PMID 32203420]; SYNCRIP (BioGRID) [PMID 29395067]; TARDBP (BIND/IntAct/BioGRID) [PMID 15231747, 20020773, 32814053]; TBCB (BioGRID) [PMID 35831314]; TBL3 (BioGRID) [PMID 29395067]; TERF1 (BioGRID) [PMID 34112789]; TERF2 (BioGRID) [PMID 34112789]; TERF2IP (BioGRID) [PMID 34112789]; TEX10 (BioGRID) [PMID 29395067]; TINF2 (BioGRID) [PMID 34112789]; TIPARP (BIND/IntAct/BioGRID) [PMID 15231747, 35439318]; TLX2 (IntAct/BioGRID) [PMID 35140242]; TNIP2 (BioGRID) [PMID 27609421]; TOLLIP (BIND/IntAct/BioGRID) [PMID 15231747]; TP53 (BioGRID) [PMID 32807901]; TPP1 (BioGRID) [PMID 34112789]; TRA2B (BioGRID) [PMID 29395067]; TRIM28 (BioGRID) [PMID 29955894]; TRIM67 (BioGRID) [PMID 36215168]; TTC23 (IntAct/BioGRID) [PMID 32296183]; TTC3 (IntAct) [PMID 35914814]; TXLNA (BioGRID) [PMID 22939629].
XRN2 interacts with UBE2A (BioGRID) [PMID 22939629]; UBR5 (BioGRID) [PMID 29395067]; UFL1 (BioGRID) [PMID 32807901]; UNC13D (BioGRID) [PMID 22939629]; UPF1 (BioGRID) [PMID 35831314]; UPF2 (BIND/IntAct/BioGRID) [PMID 15231747, 35831314]; UPF3B (BioGRID) [PMID 35831314]; USP16 (IntAct) [PMID 35914814]; USP19 (BioGRID) [PMID 22939629]; USP7 (BioGRID) [PMID 36243803]; UTP15 (BioGRID) [PMID 29395067]; UTP18 (BioGRID) [PMID 29395067]; UTP4 (BioGRID) [PMID 29395067, 34079125]; WDR3 (BioGRID) [PMID 29395067]; WDR33 (BioGRID) [PMID 29395067]; WDR43 (BioGRID) [PMID 29395067]; WDR75 (BioGRID) [PMID 29395067]; WWOX (BioGRID) [PMID 24550385]; WWP2 (BioGRID) [PMID 25071155]; XPO1 (BioGRID) [PMID 22939629]; XPO7 (BioGRID) [PMID 22939629]; XRN1 (BioGRID) [PMID 35831314]; YAP1 (BioGRID) [PMID 25796446]; YLPM1 (BioGRID) [PMID 29395067]; YTHDF1 (BioGRID) [PMID 34133714].
XRN2 interacts with ZC3H18 (BioGRID) [PMID 29298432]; ZC3H4 (BioGRID) [PMID 29395067]; ZFR (BioGRID) [PMID 29395067]; ZNF106 (BioGRID) [PMID 29395067]; ZNF330 (BioGRID) [PMID 34079125]; ZRANB1 (BioGRID) [PMID 35944360].
XRN2 is in a complex with DCP2 (CORUM) [PMID 14527413]; EXOSC10 (CORUM) [PMID 14527413]; EXOSC2 (CORUM) [PMID 14527413]; EXOSC4 (CORUM) [PMID 14527413]; PARN (CORUM) [PMID 14527413]; UPF1 (CORUM) [PMID 14527413]; UPF2 (CORUM) [PMID 14527413]; UPF3B (CORUM) [PMID 14527413]; XRN1 (CORUM) [PMID 14527413].